# Neonatal alloimmune neutropenia

Organism: Homo sapiens
Source: Orphanet rare diseases and associated genes

A rare acquired neutropenia characterized by isolated neutropenia in a newborn due to maternal alloimmunization against human neutrophil antigens (HNA) inherited from the father and present on fetal neutrophils, and subsequent increased breakdown of the latter. The condition is self-limiting and resolves after several weeks. It usually presents with only mild bacterial infections or may even be asymptomatic, although severe forms with sepsis and fatal outcome have also been reported.

Associated genes (1):
- FCGR3B (Fc gamma receptor IIIb): biomarker tested

Identifier: ORPHA:464370
Parent terms: is a Acquired neutropenia
